decreased mouth size
Mus musculus, Mouse Genome Informatics, Mammalian Phenotype annotations of single-gene genotypes

abnormally decreased size of the mouth

Identifier: MP:0009880
Synonyms: microstomia; reduced mouth size; small mouth
Parent terms: is a abnormal mouth size

Genes whose perturbation gives this phenotype (11):
- Foxi3 (forkhead box I3): Foxi3<em1Ybz>/Foxi3<em1Ybz> PMID:37041148
- Twsg1 (twisted gastrulation BMP signaling modulator 1): Twsg1<tm1.1Mboc>/Twsg1<tm1.1Mboc> PMID:16289463
- srn (siren): srn/srn PMID:5418338
- Gata3 (GATA binding protein 3): Gata3<tm1Gsv>/Gata3<tm1Gsv> PMID:34383890
- b2b508Clo: b2b508Clo/b2b508Clo
- Fgf9 (fibroblast growth factor 9): Fgf9<tm1.2Zqch>/Fgf9<tm1.2Zqch> PMID:33959039
- Satb2 (special AT-rich sequence binding protein 2): Satb2<tm1(cre)Vit>/Satb2<+> PMID:16960803
- Crkl (Crk like proto-oncogene, adaptor protein): Crkl<snoopy>/Crkl<snoopy> PMID:25565927
- b2b508.2Clo: b2b508.2Clo/b2b508.2Clo
- Foxh1 (forkhead box H1): Foxh1<b2b2662Clo>/Foxh1<b2b2662Clo>
- Ndst1 (N-deacetylase/N-sulfotransferase (heparan glucosaminyl) 1): Ndst1<b2b2230Clo>/Ndst1<b2b2230Clo>
